Gene list: Monocyte Kidney Human
Species: Homo sapiens
Database: Enrichr library CellMarker 2024
Set type: marker genes of a cell type
Resource: http://bio-bigdata.hrbmu.edu.cn/CellMarker/

Genes (10):
LYZ, FCGR1A, CD14, S100A9, CD68, S100A8, VCAN, FCN1, S100A1, FCGR3A
